GAGGGAG
Mus musculus, miEAA, miRBase Seed family mature

microRNAs (4):
- mmu-miR-3103-5p
- mmu-miR-6965-5p
- mmu-miR-7047-5p
- mmu-miR-7235-5p
